PLCD3
Homo sapiens, Enrichr library BioPlex 2017

Set type: proteins that physically interact with the named protein or belong to its complex
Resource: http://bioplex.hms.harvard.edu/

Genes (11):
CASQ2, AHCYL2, LRRC46, EFNB3, EAF1, ARIH1, PRICKLE3, GPR156, ARHGAP22, GPBP1L1, PIP4K2A
